Set: KYSE-150
Species: Homo sapiens
Database: Enrichr library DepMap WG CRISPR Screens Sanger CellLines 2019
Set type: genes whose CRISPR knockout reduces the fitness of a cancer cell line
Resource: https://depmap.org/

Genes (351):
SLC4A7 ATP5PF DEFB103B NOL11 BAK1 PRAC1 XRCC3 MRPS18A SPRR2G C8orf44 ORC5 GTF2IRD2B GET3 CAPRIN1 GFER PYURF MRPS12 DDX28 ARHGEF7 SHQ1 MRPS6 ATP5F1B RNF168 WBP1 RAB6A
RPN2 ABRAXAS1 MRPS17 DDX55 MRPL11 ABHD17A DIS3 ZNF574 FAM185A ARMC5 TUBG2 GTF2H3 NDUFA8 SPIC MOB4 KIF20A CTPS1 NGRN TIMM23 FNTB ARPC2 SNAP23 ACLY PFDN1 RNF8
TUBA3D PA2G4 CTU1 MRPL55 GOLT1B OSTC AVPR1A GTF3C3 MED12 HSPA13 HSCB ELF2 UBE2N ZRSR2 RPUSD4 EEF1G CNOT1 MRPL46 IMMT USB1 TELO2 COX20 VPS37A ATP5PD GTF3C5
RTRAF SARS2 SRF IL6ST RTCB MRPL9 VPS35 GEMIN2 HSP90B1 CEP192 EMC7 ZNF705D PINX1 VDAC2 ADHFE1 CRIPTO FTSJ3 FAM25A RPP25L URM1 TOE1 OSBP ACTB CHCHD1 VMA22
ARPC3 NACA SRP14 AK3 AJM1 UBA6 POU5F1 LCE5A COX7C CD3D HSP90AA1 PTCD3 SLIRP WFDC9 SEC63 ZNF273 RPL26L1 LRRC37A3 TAF2 GNB1L HIGD2A LSM10 PRDX3 ZNF236 TMEM242
CHCHD2 CFL1 PSMC5 NIT2 DPY30 ATP5MGL CLPB SCAP KRTAP5-8 COX6A1 ELP2 ASH2L CYB5B TADA2B CAP1 KRT86 MT1HL1 PRR23D1 INTS5 SOD2 HNRNPF ACACA CSTF1 XRCC2 UBA3
CIT GFM2 MRPL44 SLC25A38 MPHOSPH8 MTFMT ANLN SREBF1 YME1L1 HUWE1 ELP5 MARS2 VMA12 MBTPS2 CDK2 ARF6 BLTP1 MRPL35 OGDH SERBP1 DNAJC11 KANSL1 MRPL24 FAM50B ZNF511
METAP1 FAM168A MTX2 EFR3A KIF14 PFN1 MRPL50 NT5DC1 TMEM230 PIK3C3 PTMS YWHAZ STRADB OIP5 VBP1 GATB COXFA4 SLC25A41 POLR1D ELL2 CACYBP PPAN-P2RY11 WDR74 PDE6H ARFRP1
NFYA TSEN2 STARD7 TRAIP ZNF285 CDK12 ISY1-RAB43 ZNF730 MTRF1L CRLS1 MTPAP ANGPTL5 POLR1E THG1L CASTOR3P ATP6V0E1 RGPD2 MRPL10 AK4 RRAGA MVD SFSWAP RAD51D BNIP3 SMS
RPL10 DDX42 BARD1 GAPDH DNLZ EMC3 USP36 TTF1 GPHRA ATP5PO PGS1 PGK1 SLC25A5 KATNB1 RAP1B DNAJA1 TNPO1 RAD9A TAMM41 TUFM CHCHD3 H2AC12 SLC25A33 FAM133B NOLC1
PELO TYW1B PFDN5 NFYB VMA21 NAA25 TRPM7 RRAGC KRTAP19-6 MRPL58 TBCE NOP53 AMD1 COIL MMS19 MRPL43 BUD13 TARS2 CAND1 VCX2 IDI1 ACO2 MNAT1 TXNRD1 MRPL48
EXOC1 STXBP3 NUMA1 CCDC86 BTF3 ZNF85 STX4 AGAP6 SNX5 ARMC10 MRPL41 DNM1L TAFAZZIN CDIPT CMTR1 AARS2 KRTAP12-4 NDOR1 CDCA5 SNRPC CIRSR SUGT1 ZNF141 STAG2 ARHGEF38
SRPRB YWHAE PFDN4 BMF SCG5 RPN1 HYDIN NSMCE3 CCNB1 PIGC PPIE HSBP1 AKTIP MRPL57 WNK1 TMEM258 AIRIM ATP5MC1 PRKRIP1 MBTPS1 TOMM20 PSMD8 WDR55 PTPMT1 KAT5
AK2 EXOC2 DNMT1 RALBP1 CMC1 DPAGT1 PMVK VEZF1 IGLON5 MYH9 DNAJC19 IDH3A GTF3C4 CEP44 AHCY USP8 MOCS3 BTAF1 WDR7 KIAA1143 SVBP ATP5F1C KRTAP4-7 MTIF3 CUL1
RAB35
